# hsa-miR-4639-3p

Organism: Homo sapiens
Source: Harmonizome dataset TargetScan Predicted Conserved microRNA Targets
Set type: microRNA
Association: target gene-microRNA associations predicted using conserved miRNA seed sequences
Measurement: association by computational motif search

Genes (111):
- TSPAN5 (tetraspanin 5)
- DLG4 (discs large MAGUK scaffold protein 4)
- TXNDC16 (thioredoxin domain containing 16)
- LINC02694 (long independently transcribed non-coding RNA 2694)
- NUS1 (NUS1 dehydrodolichyl diphosphate synthase subunit)
- YPEL2 (yippee like 2)
- ERP44 (endoplasmic reticulum protein 44)
- TRPC5 (transient receptor potential cation channel subfamily C member 5)
- RNF125 (ring finger protein 125)
- AFG2A (AAA ATPase AFG2A)
- SIX3 (SIX homeobox 3)
- EIF4E3 (eukaryotic translation initiation factor 4E family member 3)
- SMU1 (SMU1 DNA replication regulator and spliceosomal factor)
- VCP (valosin containing protein)
- PSMD11 (proteasome 26S subunit, non-ATPase 11)
- PRMT6 (protein arginine methyltransferase 6)
- SH3PXD2B (SH3 and PX domains 2B)
- PRKCA (protein kinase C alpha)
- RBM19 (RNA binding motif protein 19)
- FBXL16 (F-box and leucine rich repeat protein 16)
- HNRNPUL1 (heterogeneous nuclear ribonucleoprotein U like 1)
- DNAJB5 (DnaJ heat shock protein family (Hsp40) member B5)
- PLA2G5 (phospholipase A2 group V)
- CIBAR2 (CBY1 interacting BAR domain containing 2)
- MAPT (microtubule associated protein tau)
- ZNRF3 (zinc and ring finger 3)
- MMP14 (matrix metallopeptidase 14)
- FBXO9 (F-box protein 9)
- DNAJC25 (DnaJ heat shock protein family (Hsp40) member C25)
- NKX2-5 (NK2 homeobox 5)
- TBX21 (T-box transcription factor 21)
- FBXW7 (F-box and WD repeat domain containing 7)
- SRXN1 (sulfiredoxin 1)
- ARHGEF12 (Rho guanine nucleotide exchange factor 12)
- FFAR4 (free fatty acid receptor 4)
- THY1 (Thy-1 cell surface antigen)
- WDTC1 (WD and tetratricopeptide repeats 1)
- LTN1 (listerin E3 ubiquitin protein ligase 1)
- NR4A3 (nuclear receptor subfamily 4 group A member 3)
- NSL1 (NSL1 component of MIS12 kinetochore complex)
- ELAVL1 (ELAV like RNA binding protein 1)
- IGDCC4 (immunoglobulin superfamily DCC subclass member 4)
- STX18 (syntaxin 18)
- UBR2 (ubiquitin protein ligase E3 component n-recognin 2)
- USP13 (ubiquitin specific peptidase 13)
- ANKS4B (ankyrin repeat and sterile alpha motif domain containing 4B)
- SRL (sarcalumenin)
- RAPGEFL1 (Rap guanine nucleotide exchange factor like 1)
- HSBP1 (heat shock factor binding protein 1)
- GIGYF1 (GRB10 interacting GYF protein 1)
- ENC1 (ectodermal-neural cortex 1)
- MAP3K13 (mitogen-activated protein kinase kinase kinase 13)
- PIP5K1A (phosphatidylinositol-4-phosphate 5-kinase type 1 alpha)
- ASB11 (ankyrin repeat and SOCS box containing 11)
- MSL1 (MSL complex subunit 1)
- FAM53C (family with sequence similarity 53 member C)
- CEP44 (centrosomal protein 44)
- NAP1L4 (nucleosome assembly protein 1 like 4)
- LMLN (leishmanolysin like peptidase)
- PLEKHA8 (pleckstrin homology domain containing A8)
- BNC2 (basonuclin zinc finger protein 2)
- MTMR3 (myotubularin related protein 3)
- NOTCH2NLA (notch 2 N-terminal like A)
- RABL3 (RAB, member of RAS oncogene family like 3)
- WAC (WW domain containing adaptor with coiled-coil)
- BIRC6 (baculoviral IAP repeat containing 6)
- ERI3 (ERI1 exoribonuclease family member 3)
- PDS5A (PDS5 cohesin associated factor A)
- WASF3 (WASP family member 3)
- PPP1R3F (protein phosphatase 1 regulatory subunit 3F)
- GTF2I (general transcription factor IIi)
- BSN (bassoon presynaptic cytomatrix protein)
- SMG1 (SMG1 nonsense mediated mRNA decay associated PI3K related kinase)
- MINK1 (misshapen like kinase 1)
- RGS6 (regulator of G protein signaling 6)
- DRAXIN (dorsal inhibitory axon guidance protein)
- NSG1 (neuronal vesicle trafficking associated 1)
- CHRNA1 (cholinergic receptor nicotinic alpha 1 subunit)
- STAMBP (STAM binding protein)
- RCOR3 (REST corepressor 3)
- ZFYVE26 (zinc finger FYVE-type containing 26)
- RBBP4 (RB binding protein 4, chromatin remodeling factor)
- SLC6A15 (solute carrier family 6 member 15)
- STRN (striatin)
- EFNA5 (ephrin A5)
- RIMOC1 (RAB7A interacting MON1-CCZ1 complex subunit 1)
- TARDBP (TAR DNA binding protein)
- HMGA1 (high mobility group AT-hook 1)
- PBX2 (PBX homeobox 2)
- SCN2B (sodium voltage-gated channel beta subunit 2)
- RLIM (ring finger protein, LIM domain interacting)
- KPNA6 (karyopherin subunit alpha 6)
- SDC1 (syndecan 1)
- BCL2L15 (BCL2 like 15)
- NCDN (neurochondrin)
- AGO1 (argonaute RISC component 1)
- HSPE1-MOB4 (HSPE1-MOB4 readthrough)
- MOB4 (MOB family member 4, phocein)
- ENTPD7 (ectonucleoside triphosphate diphosphohydrolase 7)
- ARHGAP26 (Rho GTPase activating protein 26)
- ANKRD12 (ankyrin repeat domain 12)
- BEND4 (BEN domain containing 4)
- CENPB (centromere protein B)
- CCNT2 (cyclin T2)
- DSEL (dermatan sulfate epimerase like)
- ZBTB34 (zinc finger and BTB domain containing 34)
- SH3PXD2A (SH3 and PX domains 2A)
- KDM2A (lysine demethylase 2A)
- NFIB (nuclear factor I B)
- HEMK1 (HemK methyltransferase 1, mitochondrial release factors N(5)-glutamine)
- CUX1 (cut like homeobox 1)

Link: http://www.targetscan.org/cgi-bin/targetscan/vert_70/targetscan.cgi?mirg=hsa-miR-4639-3p
